# chromosome separation

Organism: Arabidopsis thaliana
Source: Gene Ontology annotations
Aspect: biological process
Evidence codes: IMP mutant phenotype

The cell cycle process in which paired chromosomes are detached from each other. Chromosome separation begins with the release of cohesin complexes from chromosomes; in budding yeast, this includes the cleavage of cohesin complexes along the chromosome arms, followed by the separation of the centromeric regions. Chromosome separation also includes formation of chromatid axes mediated by condensins, and ends with the disentangling of inter-sister catenation catalyzed by topoisomerase II (topo II).

Genes annotated directly (1):
- ESP: acts upstream of or within, IMP PMID:19592426

Further genes annotated to more specific terms (2):
HEB2, HTR12

Identifier: GO:0051304
Parent terms: is a cell cycle process; part of chromosome segregation
Child terms with annotated genes: mitotic sister chromatid separation (1); meiotic chromosome separation (2)
